Organism: Saccharomyces cerevisiae S288C
Source: Gene Ontology annotations
Aspect: molecular function
Evidence codes: IDA direct assay

Genes annotated directly (1):
- BEM1 (phosphatidylinositol-3-phosphate-binding protein BEM1): enables, IDA (part of establishment of cell polarity; has input CDC24) PMID:28304276

GO term: guanyl nucleotide exchange factor activator activity
Binds to and increases the activity of a guanyl nucleotide exchange factor.
Identifier: GO:0160124
Parent terms: is a enzyme activator activity
